Relations of Homo sapiens NPFFR2 in curated interaction databases, through Pathway Commons

NPFFR2 interacts with FKBP7 (IntAct/BioGRID) [PMID 32296183]; HCRT (HPRD) [PMID 12609745]; HNF1A (BIND) [PMID 14988562]; NPFF (HPRD) [PMID 10851242]; NPY (HPRD) [PMID 12609745]; TMEM218 (IntAct/BioGRID) [PMID 32296183]; TRARG1 (BioGRID) [PMID 32296183]; YWHAB (HPRD) [PMID 15324660].